Set: abnormal muscle tone
Species: Homo sapiens
Database: Harmonizome dataset HPO Gene-Disease Associations
Link: http://compbio.charite.de/hpoweb/showterm?id=HP:0003808
Set type: phenotype
Association: gene-phenotype associations by mapping disease genes to disease phenotypes
Measurement: association by data aggregation

Genes (903):
A2ML1, AAAS, AARS2, AASS, ABAT, ABCB7, ABCC8, ABCD1, ABCD3, ABHD12, ACAD8, ACADM, ACADS, ACADSB, ACADVL, ACOX1, ACP2, ACSL4, ACTA1, ACTB, ACY1, ADAMTS2, ADAR, ADCY5, ADCY6,
ADGRG1, ADSL, AFG3L2, AGA, AGK, AHI1, AIFM1, AIMP1, AIPL1, ALAD, ALDH18A1, ALDH3A2, ALDH5A1, ALDH7A1, ALG1, ALG11, ALG12, ALG3, ALG6, ALG9, ALPL, ALS2, AMACR, AMER1, AMMECR1,
AMPD1, AMPD2, AMT, ANG, ANK3, ANOS1, ANTXR2, AP1S2, AP4B1, AP4E1, AP4M1, AP4S1, AP5Z1, AR, ARG1, ARHGAP31, ARHGEF9, ARID1A, ARID1B, ARL13B, ARNT2, ARSA, ARVCF, ARX, ASCL1,
ASNS, ASPA, ASXL1, ATCAY, ATIC, ATL1, ATM, ATP10A, ATP13A2, ATP2B3, ATP6AP2, ATP6V0A2, ATP7A, ATP8A2, ATPAF2, ATRX, ATXN1, ATXN2, ATXN3, ATXN7, ATXN8, ATXN8OS, AUH, B3GALNT2, B3GALT6,
B3GAT3, B3GNT1, B4GALNT1, B4GALT1, B4GALT7, B9D1, BAZ1B, BCKDHA, BCKDHB, BCS1L, BDNF, BICD2, BIN1, BMP2, BMP4, BMPER, BRAF, BRWD3, BSCL2, BSND, BTD, BUB1, BUB1B, BUB3, C19orf12,
CA8, CACNA1D, CAMKMT, CAMTA1, CANT1, CASK, CASR, CC2D2A, CCDC22, CCT5, CD96, CDKL5, CDKN1C, CEP290, CEP41, CEP57, CFL2, CHAT, CHD7, CHKB, CHL1, CHMP1A, CHRNA1, CHRNA7, CHRNB1,
CHRND, CHRNE, CLCF1, CLCNKA, CLCNKB, CLIC2, CLIP2, CLP1, CNTN1, CNTN4, CNTNAP1, COA5, COASY, COG1, COG4, COG5, COG6, COG7, COG8, COL1A1, COL1A2, COL2A1, COL4A1, COL4A2, COL5A1,
COL5A2, COL6A1, COL6A2, COL6A3, COLQ, COMT, COX10, COX14, COX15, COX20, COX6B1, CP, CPLANE1, CPS1, CPT1A, CPT2, CRB1, CRBN, CREBBP, CRLF1, CRPPA, CRX, CSF1R, CSPP1, CTC1,
CTNNB1, CTNND2, CTSD, CYB5R3, CYFIP1, CYP27A1, CYP27B1, CYP2R1, CYP2U1, CYP7B1, D2HGDH, DARS1, DARS2, DBT, DCX, DDC, DDHD1, DDHD2, DDR2, DECR1, DGUOK, DHCR24, DHCR7, DIS3L2, DKC1,
DLAT, DLD, DMD, DMPK, DNMT1, DOCK6, DOLK, DPAGT1, DPM1, DPM2, DPYD, DRD2, DST, DUOX2, DUOXA2, DUSP6, DYNC1H1, EARS2, EDN3, EDNRB, EFNB1, EGR2, EHMT1, EIF2AK3, EIF2B1,
EIF2B2, EIF2B3, EIF2B4, EIF2B5, ELN, ELOVL4, ELP1, EMX2, EOGT, EPG5, ERCC1, ERCC2, ERCC5, ERCC6, ERCC6L2, ERF, ERLIN2, ETFA, ETFB, ETFDH, ETHE1, EXOSC3, EXT1, EYA1, EZH2,
FA2H, FAM111A, FASTKD2, FBN1, FBP1, FBXO7, FEZF1, FGF17, FGF8, FGFR1, FGFR3, FH, FIG4, FKBP14, FKRP, FKTN, FLII, FLNA, FLRT3, FMR1, FOXE1, FOXG1, FOXRED1, FTL, FTO,
FUCA1, FUS, GAA, GABRD, GAD1, GALC, GALE, GAMT, GAN, GATA1, GBA1, GBA2, GBE1, GCDH, GCH1, GCK, GCSH, GDF6, GDNF, GFAP, GFM1, GJA1, GJC2, GLB1, GLDC,
GLRA1, GLRB, GLYCTK, GM2A, GMPPA, GMPPB, GNPAT, GNPTAB, GORAB, GP1BB, GPC3, GPC4, GPHN, GSS, GTF2I, GTF2IRD1, GUCY2D, GUSB, HACD1, HADH, HADHA, HADHB, HBA1, HBA2, HDAC4,
HDAC8, HEPACAM, HESX1, HEXA, HIBCH, HIRA, HLCS, HMGA2, HPD, HPRT1, HRAS, HS6ST1, HSD17B10, HSD17B4, HSPD1, HSPG2, HTRA1, HTT, HYCC1, IBA57, IDH2, IDUA, IFIH1, IKBKG, IL17RD,
IMPDH1, INPP5E, INPPL1, INS, IQCB1, ITGA7, ITM2B, IYD, JAM3, KANK1, KANSL1, KAT6B, KCNA1, KCNAB2, KCNC3, KCNE5, KCNJ10, KCNJ11, KCNJ13, KCNK9, KCNQ2, KCNQ3, KCNT1, KDM5C, KDM6A,
KIF11, KIF1A, KIF1C, KIF22, KIF2A, KIF5A, KIF5C, KIF7, KIFBP, KISS1R, KIT, KMT2D, KRAS, L1CAM, L2HGDH, LAMA2, LAMB2, LARGE1, LBR, LCA5, LEMD3, LETM1, LHX3, LHX4, LIAS,
LIFR, LIMK1, LMBRD1, LMNA, LMNB1, LORICRIN, LRAT, LRP5, LRPPRC, LTC4S, LYRM4, LYRM7, LYST, MAGEL2, MAMLD1, MAN2B1, MANBA, MAP2K1, MAP2K2, MARS2, MBD5, MBTPS2, MCCC1, MCCC2, MCOLN1,
MECP2, MED12, MED17, MEF2C, MEGF10, MFN2, MGAT2, MIPOL1, MKS1, MLC1, MLH1, MLYCD, MMAA, MMAB, MMACHC, MMADHC, MMUT, MOCS1, MOCS2, MOGS, MPDU1, MPI, MPLKIP, MPST, MPZ,
MRE11, MRPS16, MRPS22, MSH2, MSH6, MT-ATP8, MT-CO1, MT-CO2, MT-CO3, MT-ND1, MT-ND4, MT-ND5, MT-ND6, MT-TF, MT-TH, MT-TL1, MT-TQ, MT-TS1, MT-TS2, MT-TW, MTM1, MTO1, MTPAP, MTRFR, MTRR,
MTTP, MUSK, MVK, MYL2, MYO5A, NAA10, NAGA, NALCN, NBAS, NDE1, NDN, NDP, NDUFA1, NDUFA10, NDUFA11, NDUFA12, NDUFA2, NDUFA9, NDUFAF1, NDUFAF2, NDUFAF3, NDUFAF4, NDUFAF5, NDUFAF6, NDUFB3,
NDUFB9, NDUFS1, NDUFS2, NDUFS3, NDUFS4, NDUFS6, NDUFS7, NDUFS8, NDUFV1, NDUFV2, NEB, NECAP1, NELFA, NEU1, NEXMIF, NFIX, NIPA1, NIPBL, NKX2-1, NKX2-5, NMNAT1, NOTCH1, NOTCH3, NPC1, NPC2,
NPHP1, NRAS, NSD1, NSD2, NSDHL, NSMF, NSUN2, NT5C2, NTNG1, NUBPL, NUP62, OCA2, OCLN, OCRL, OFD1, OGDH, OPA3, OPHN1, ORAI1, PAFAH1B1, PAH, PANK2, PAX1, PAX3, PAX6,
PAX8, PC, PCBD1, PCCA, PCCB, PDE6D, PDHA1, PDHB, PDHX, PDP1, PDSS2, PET100, PEX1, PEX10, PEX11B, PEX12, PEX13, PEX14, PEX16, PEX19, PEX2, PEX26, PEX3, PEX5, PEX6,
PEX7, PFN1, PGAP1, PHF6, PHGDH, PHKB, PHKG2, PHOX2B, PHYH, PIEZO2, PIGA, PIGL, PIGV, PIK3CA, PIK3R2, PLA2G6, PLCB1, PLOD1, PLP1, PMM2, PMP22, PMS2, PNP, PNPLA6, PNPO,
PNPT1, POLA1, POLG, POLR3A, POMGNT1, POMGNT2, POMK, POMT1, POMT2, POU1F1, PPM1B, PPT1, PQBP1, PRDM16, PREPL, PRF1, PRNP, PRODH, PROK2, PROKR2, PROP1, PRPS1, PRRT2, PRX, PSAP,
PSAT1, PSEN1, PTCH1, PTDSS1, PTEN, PTPN11, PTS, PUS1, PYCR1, QDPR, RAB18, RAB27A, RAB3GAP1, RAB3GAP2, RAD21, RAD50, RAF1, RAI1, RANBP2, RAPSN, RARB, RARS2, RB1, RBPJ, RD3,
RDH12, REEP1, REEP2, RET, RETREG1, RFC2, RFT1, RIN2, RIT1, RMND1, RMRP, RNASEH2A, RNASEH2B, RNASEH2C, RNASET2, RNF216, RNU4ATAC, ROGDI, RPE65, RPGRIP1, RPGRIP1L, RPIA, RPS6KA3, RRM2B, RTEL1,
RTN2, RTTN, RXYLT1, RYR1, SACS, SAMHD1, SATB2, SC5D, SCN2A, SCN4A, SCO2, SDHA, SDHAF1, SELENON, SEMA3A, SEMA3E, SEMA5A, SEPSECS, SERAC1, SERPINH1, SETBP1, SGCE, SH2B1, SHANK3, SHH,
SIGMAR1, SIL1, SIM1, SIX3, SIX6, SKI, SLC12A6, SLC13A5, SLC16A2, SLC17A5, SLC22A5, SLC25A1, SLC25A12, SLC25A15, SLC25A19, SLC25A22, SLC25A3, SLC26A2, SLC26A4, SLC2A1, SLC2A10, SLC2A3, SLC30A10, SLC33A1, SLC34A3,
SLC35C1, SLC3A1, SLC46A1, SLC52A2, SLC52A3, SLC5A5, SLC6A19, SLC6A3, SLC6A5, SLC6A8, SLC7A7, SMARCA4, SMARCB1, SMARCE1, SMC1A, SMC3, SMPD1, SMS, SNAI2, SNAP29, SNRPN, SOD1, SOS1, SOX10, SOX11,
SOX2, SOX9, SPART, SPAST, SPATA7, SPEG, SPG11, SPG21, SPG7, SPR, SPRY4, SPTAN1, SPTBN2, ST3GAL3, ST3GAL5, STAMBP, STIM1, STRA6, STRADA, STUB1, STXBP1, SUCLA2, SUCLG1, SUMF1, SUOX,
SURF1, SYNGAP1, TACO1, TACR3, TAF2, TARDBP, TARS2, TBC1D20, TBC1D24, TBL2, TBX1, TBX2, TBX4, TCF4, TCTN1, TCTN2, TCTN3, TECPR2, TERT, TG, TH, THRA, THRB, TIMM8A, TINF2,
TK2, TMCO1, TMEM138, TMEM216, TMEM231, TMEM237, TMEM67, TMEM70, TNXB, TOR1A, TP53, TPI1, TPK1, TPM2, TPM3, TPO, TREM2, TREX1, TRHR, TRIM2, TRIM37, TRPS1, TRPV4, TSEN54, TSFM,
TSHB, TSHR, TTC19, TTPA, TTR, TUBA1A, TUBA8, TUBB3, TUBB4A, TUBG1, TUBGCP6, TUFM, TULP1, TWNK, TYROBP, UBA1, UBE3A, UBR1, UFD1, UPB1, UPF3B, UQCC2, VAMP1, VDR, VIPAS39,
VLDLR, VPS13A, VPS13B, VPS33B, VPS37A, VPS53, VRK1, VTI1A, WASHC4, WASHC5, WDR11, WDR45, WDR62, WDR81, WNK1, WWOX, XPA, YARS2, YWHAE, ZC4H2, ZDHHC15, ZDHHC9, ZEB2, ZFYVE26, ZFYVE27,
ZNF335, ZNF423, ZNF592
